trigeminal motor nucleus
Danio rerio, FishEnrichr library Phenotype GeneRIF Predicted zscore

Set type: genes predicted for the term from their co-expression with genes already linked to it

Genes (71):
- appa (amyloid beta precursor protein a)
- appb (amyloid beta precursor protein b)
- asic2 (acid sensing ion channel subunit 2)
- asic4a (acid sensing ion channel subunit family member 4a)
- atp6ap2 (ATPase H+ transporting accessory protein 2)
- atp6v1aa (ATPase H+ transporting V1 subunit Aa)
- bhlhe40 (basic helix-loop-helix family, member e40)
- cacna1ab (calcium voltage-gated channel subunit alpha1 Ab)
- cacng2a (calcium voltage-gated channel auxiliary subunit gamma 2a)
- cdh4 (cadherin 4, type 1, R-cadherin (retinal))
- cdk5r1b (cyclin dependent kinase 5, regulatory subunit 1b (p35))
- clstn1 (calsyntenin 1)
- cnr1 (cannabinoid receptor 1)
- diras1a (DIRAS family GTPase 1a)
- dmxl2 (Dmx like 2)
- dner (delta/notch like EGF repeat containing)
- dpysl3 (dihydropyrimidinase like 3)
- draxina (dorsal inhibitory axon guidance protein a)
- elovl4a (ELOVL fatty acid elongase 4a)
- eno2 (enolase 2)
- fez1 (fasciculation and elongation protein zeta 1 (zygin I))
- fgf1a (fibroblast growth factor 1a)
- fndc5b (fibronectin type III domain containing 5b)
- fosab (Fos proto-oncogene, AP-1 transcription factor subunit b)
- gabrb2a (gamma-aminobutyric acid type A receptor subunit beta2a)
- gas7a (growth arrest specific 7a)
- gcgrb (glucagon receptor b)
- gnrh3 (gonadotropin-releasing hormone 3)
- gpia (glucose-6-phosphate isomerase a)
- hdac9b (histone deacetylase 9b)
- hipk2 (homeodomain interacting protein kinase 2)
- hsp70.3 (heat shock cognate 70-kd protein, tandem duplicate 3)
- hsp90aa1.2 (heat shock protein 90 alpha family class A member 1, tandem duplicate 2)
- id4 (inhibitor of DNA binding 4)
- isl1a (ISL LIM homeobox 1a)
- kcnip3b (potassium voltage-gated channel interacting protein 3b)
- kcnq3 (potassium voltage-gated channel subfamily Q member 3)
- kidins220b (kinase D interacting substrate 220b)
- kif1b (kinesin family member 1B)
- kirrel1a (kirre like nephrin family adhesion molecule 1a)
- ldb2a (LIM domain binding 2a)
- mapk1 (mitogen-activated protein kinase 1)
- msi2b (musashi RNA-binding protein 2b)
- nav3 (neuron navigator 3)
- ndrg4 (NDRG family member 4)
- nocta (nocturnin a)
- npas4a (neuronal PAS domain protein 4a)
- nsfa (N-ethylmaleimide-sensitive factor a)
- nsmfb (NMDA receptor synaptonuclear signaling and neuronal migration factor b)
- ntrk3a (neurotrophic tyrosine kinase, receptor, type 3a)
- nxph1 (neurexophilin 1)
- olfm1a (olfactomedin 1a)
- onecut1 (one cut homeobox 1)
- pcdh19 (protocadherin 19)
- ppm1e (protein phosphatase, Mg2+/Mn2+ dependent, 1E)
- scn8aa (sodium channel, voltage gated, type VIII, alpha subunit a)
- scube1 (signal peptide, CUB domain, EGF-like 1)
- sema6cb (semaphorin 6Cb)
- sim1a (SIM bHLH transcription factor 1a)
- slit1a (slit homolog 1a (Drosophila))
- snap25a (synaptosome associated protein 25a)
- spred2b (sprouty related EVH1 domain containing 2b)
- sst1.1 (somatostatin 1, tandem duplicate 1)
- sult4a1 (sulfotransferase family 4A, member 1)
- tcf7l2 (transcription factor 7 like 2)
- tet3 (tet methylcytosine dioxygenase 3)
- tgfbi (transforming growth factor, beta-induced)
- vamp2 (vesicle-associated membrane protein 2)
- vat1 (vesicle amine transport 1)
- zbtb33 (zinc finger and BTB domain containing 33)
- zic1 (zic family member 1 (odd-paired homolog, Drosophila))
